Organism: Homo sapiens
Source: Enrichr library PheWeb 2019
Set type: genes mapped to variants associated with a trait
Resource: http://pheweb.sph.umich.edu/

Genes (12):
- BTBD2 (BTB domain containing 2)
- CRLF2 (cytokine receptor like factor 2)
- FAM135B (family with sequence similarity 135 member B)
- GBE1 (1,4-alpha-glucan branching enzyme 1)
- GTSF1 (gametocyte specific factor 1)
- LDB2 (LIM domain binding 2)
- NCKAP1L (NCK associated protein 1 like)
- OGDHL (oxoglutarate dehydrogenase L)
- OPRK1 (opioid receptor kappa 1)
- PARG (poly(ADP-ribose) glycohydrolase)
- PLPPR1 (phospholipid phosphatase related 1)
- PRKN (parkin RBR E3 ubiquitin protein ligase)

Gene set: Cancer of the gums
